lymphoma
Homo sapiens, Enrichr library OMIM Disease

Set type: genes associated with a disease
Resource: http://www.omim.org/downloads

Genes (22):
- ATM (ATM serine/threonine kinase)
- BCL10 (BCL10 immune signaling adaptor)
- BCL2 (BCL2 apoptosis regulator)
- BCL3 (BCL3 transcription coactivator)
- BCL6 (BCL6 transcription repressor)
- BCL7A (BAF chromatin remodeling complex subunit BCL7A)
- CASP10 (caspase 10)
- IL21R (interleukin 21 receptor)
- KDSR (3-ketodihydrosphingosine reductase)
- MAD1L1 (mitotic arrest deficient 1 like 1)
- MALT1 (MALT1 paracaspase)
- MYC (MYC proto-oncogene, bHLH transcription factor)
- NBEAP1 (neurobeachin pseudogene 1)
- PAX5 (paired box 5)
- PRF1 (perforin 1)
- RAD54B (RAD54 homolog B)
- RAD54L (RAD54 like)
- TCL1A (TCL1 family AKT coactivator A)
- TCL1B (TCL1 family AKT coactivator B)
- TCL4 (T cell leukemia/lymphoma 4)
- TRA (T cell receptor alpha locus)
- ZMYM2 (zinc finger MYM-type containing 2)
